Epithelial cell, Intestine
Homo sapiens, CellMarker 2.0

Cell Ontology: CL:0000066
Papers: Genomic and transcriptomic profiling of carcinogenesis in patients with familial adenomatous polyposis. Gut 2019 (PMID 31744909) | Human norovirus targets enteroendocrine epithelial cell in the small intestine. Nature communications 2020 (PMID 32488028) | The therapeutic and prognostic implications of immunobiology in colorectal cancer: a review. British journal of cancer 2021 (PMID 34302062)
Tissue: Intestine
Condition: normal

Marker genes (2):
- cytokeratin: experiment (PMID 32488028)
- EPCAM (epithelial cell adhesion molecule): review (PMID 34302062)
